Organism: Homo sapiens
Source: miEAA, NPInter mature

microRNAs (31):
hsa-miR-181d-5p, hsa-miR-30a-3p, hsa-miR-495-3p, hsa-miR-26a-1-3p, hsa-miR-3185, hsa-miR-30c-1-3p, hsa-miR-147a, hsa-miR-1208, hsa-miR-302b-3p, hsa-miR-125a-3p, hsa-miR-302d-3p, hsa-miR-7-1-3p, hsa-miR-4271, hsa-miR-3165, hsa-miR-7-2-3p, hsa-miR-33b-3p, hsa-miR-452-3p, hsa-miR-494-3p, hsa-miR-30e-3p, hsa-miR-744-3p, hsa-miR-519e-3p, hsa-miR-30b-3p, hsa-miR-33a-3p, hsa-miR-26a-2-3p, hsa-miR-579-3p,
hsa-miR-548l, hsa-miR-664a-3p, hsa-miR-302c-3p, hsa-miR-550a-5p, hsa-miR-30d-3p, hsa-miR-515-3p

microRNA set: NTM
